Relations of Homo sapiens C17orf49 in curated interaction databases, through Pathway Commons

C17orf49 interacts with AKAP8 (DIP) [PMID 23995757]; APEX1 (BioGRID) [PMID 34079125]; ARID4B (BioGRID) [PMID 24981860]; ASH2L (DIP) [PMID 23995757]; BAP1 (BioGRID) [PMID 35446349]; BCL11A (BioGRID) [PMID 24981860]; BCL11B (BioGRID) [PMID 24981860]; BPTF (DIP/BioGRID) [PMID 20850016, 23508102, 23995757, 24981860, 25456412, 26496610 and 1 more]; BRD2 (BioGRID) [PMID 31753913]; BRD3 (BioGRID) [PMID 30554943]; BRD4 (BioGRID) [PMID 30554943, 32416067]; BRMS1L (BioGRID) [PMID 24981860]; BSPRY (IntAct/BioGRID) [PMID 28514442]; CD2AP (BioGRID) [PMID 33961781]; CDK2AP1 (BioGRID) [PMID 24981860]; CHAF1A (BioGRID) [PMID 24981860]; CHAF1B (BioGRID) [PMID 24981860]; CHD3 (BioGRID) [PMID 24981860]; CHD4 (BioGRID) [PMID 24981860]; CHD5 (BioGRID) [PMID 24981860]; CXXC1 (DIP) [PMID 23995757]; DPY30 (IntAct/DIP/BioGRID) [PMID 23508102, 23995757, 24981860, 25456412]; EED (BioGRID) [PMID 24981860]; EMC2 (IntAct/BioGRID) [PMID 26496610]; ESR1 (IntAct/BioGRID) [PMID 31527615].
C17orf49 interacts with EZH2 (BioGRID) [PMID 24981860]; FOXK2 (IntAct/BioGRID) [PMID 25609649]; GAR1 (BioGRID) [PMID 26496610]; GATA4 (BioGRID) [PMID 35182466]; GATAD1 (BioGRID) [PMID 24981860]; GATAD2A (BioGRID) [PMID 24981860]; GATAD2B (BioGRID) [PMID 24981860]; GRN (IntAct) [PMID 32814053]; H2AZ1 (BioGRID) [PMID 28242625]; H2BC10 (IntAct/BioGRID) [PMID 25281560, 34079125]; H2BC4 (IntAct/BioGRID) [PMID 25281560, 34079125]; H2BC6 (IntAct/BioGRID) [PMID 25281560, 34079125]; H2BC7 (IntAct/BioGRID) [PMID 25281560, 34079125]; H2BC8 (IntAct/BioGRID) [PMID 25281560, 34079125]; H3-4 (BioGRID) [PMID 20850016]; H3C1 (IntAct/BioGRID) [PMID 29568061]; H3C10 (IntAct/BioGRID) [PMID 29568061]; H3C11 (IntAct/BioGRID) [PMID 29568061]; H3C12 (IntAct/BioGRID) [PMID 29568061]; H3C2 (IntAct/BioGRID) [PMID 29568061]; H3C3 (IntAct/BioGRID) [PMID 29568061]; H3C4 (IntAct/BioGRID) [PMID 29568061]; H3C6 (IntAct/BioGRID) [PMID 29568061]; H3C7 (IntAct/BioGRID) [PMID 29568061]; H3C8 (IntAct/BioGRID) [PMID 29568061].
C17orf49 interacts with H4C1 (BioGRID) [PMID 30804502]; H4C11 (BioGRID) [PMID 30804502]; H4C12 (BioGRID) [PMID 30804502]; H4C13 (BioGRID) [PMID 30804502]; H4C14 (BioGRID) [PMID 30804502]; H4C15 (BioGRID) [PMID 30804502]; H4C16 (BioGRID) [PMID 30804502]; H4C2 (BioGRID) [PMID 30804502]; H4C3 (BioGRID) [PMID 30804502]; H4C4 (BioGRID) [PMID 30804502]; H4C5 (BioGRID) [PMID 30804502]; H4C6 (BioGRID) [PMID 30804502]; H4C8 (BioGRID) [PMID 30804502]; H4C9 (BioGRID) [PMID 30804502]; HAT1 (BioGRID) [PMID 24981860]; HCFC1 (DIP/BioGRID) [PMID 23995757, 35831314]; HDAC1 (BioGRID) [PMID 24981860]; HDAC2 (BioGRID) [PMID 24981860]; HJURP (BioGRID) [PMID 24981860]; HMGXB4 (DIP/BioGRID) [PMID 20850016, 23508102, 23995757, 24981860, 33961781]; HSPA1A (BioGRID) [PMID 20850016]; HSPA1B (BioGRID) [PMID 20850016]; HSPA7 (BioGRID) [PMID 20850016]; HSPA8 (BioGRID) [PMID 20850016]; HSPA9 (BioGRID) [PMID 20850016].
C17orf49 interacts with ISCA1 (BioGRID) [PMID 33961781]; KIF1B (IntAct) [PMID 32814053]; KMT2B (DIP) [PMID 23995757]; LIN37 (BioGRID) [PMID 24981860]; LIN52 (BioGRID) [PMID 24981860]; LIN9 (BioGRID) [PMID 24981860]; LMNA (BioGRID) [PMID 20850016]; LMNB1 (BioGRID) [PMID 20850016]; MAGEA3 (IntAct/BioGRID) [PMID 32296183, 33961781]; MBD2 (BioGRID) [PMID 24981860]; MBD3 (BioGRID) [PMID 24981860]; MRPL22 (BioGRID) [PMID 24981860]; MTA1 (BioGRID) [PMID 24981860]; MTA2 (DIP/BioGRID) [PMID 23995757, 24981860]; MTA3 (BioGRID) [PMID 24981860]; MTF2 (BioGRID) [PMID 24981860]; MYBL2 (BioGRID) [PMID 24981860]; MYC (BioGRID) [PMID 35013218]; MYCN (BioGRID) [PMID 35013218]; MYO1C (IntAct/BioGRID) [PMID 26496610]; NEFL (IntAct) [PMID 32814053]; NFIX (IntAct/BioGRID) [PMID 35140242]; NME5 (BioGRID) [PMID 33961781]; OMP (BioGRID) [PMID 33961781]; PHF1 (BioGRID) [PMID 24981860].
C17orf49 interacts with PHF12 (BioGRID) [PMID 24981860]; POPDC2 (BioGRID) [PMID 26186194]; PWWP2A (BioGRID) [PMID 24981860]; RAF1 (BioGRID) [PMID 36244648]; RBBP4 (IntAct/DIP/BioGRID) [PMID 20850016, 23508102, 23995757, 24981860, 27705803, 33961781]; RBBP5 (DIP) [PMID 23995757]; RBBP7 (BioGRID) [PMID 20850016, 24981860, 26186194]; RNF11 (IntAct) [PMID 32814053]; SAP130 (BioGRID) [PMID 24981860]; SAP30 (BioGRID) [PMID 24981860]; SATB2 (DIP) [PMID 23995757]; SEC63 (BioGRID) [PMID 33961781]; SHPRH (BioGRID) [PMID 24981860]; SIN3A (BioGRID) [PMID 24981860]; SIN3B (BioGRID) [PMID 24981860]; SLC38A5 (BioGRID) [PMID 26496610]; SMARCA1 (DIP/BioGRID) [PMID 20850016, 23995757, 24981860, 33961781]; SMARCA5 (DIP/BioGRID) [PMID 20850016, 23508102, 23995757, 24981860, 33961781]; SUCO (IntAct/BioGRID) [PMID 26496610]; SUDS3 (BioGRID) [PMID 24981860]; SUZ12 (BioGRID) [PMID 24981860]; TERF2IP (BioGRID) [PMID 34079125]; TIPARP (BioGRID) [PMID 35439318]; TRIM44 (IntAct/BioGRID) [PMID 28514442]; WDR45B (BioGRID) [PMID 33961781].
C17orf49 interacts with WDR5 (IntAct/DIP/BioGRID) [PMID 15960975, 23995757, 35831314]; WDR82 (BioGRID) [PMID 20516061]; WFS1 (IntAct) [PMID 32814053]; WIZ (BioGRID) [PMID 26496610]; XRCC3 (IntAct/BioGRID) [PMID 26496610]; XRCC5 (IntAct/BioGRID) [PMID 26496610]; YY1 (IntAct/BioGRID) [PMID 35140242]; ZNF219 (BioGRID) [PMID 24981860]; ZNF296 (BioGRID) [PMID 24981860]; ZNF462 (DIP) [PMID 23995757]; ZNF512B (BioGRID) [PMID 24981860]; ZRANB1 (BioGRID) [PMID 35944360].
C17orf49 is in a complex with ASH2L (CORUM) [PMID 15960975]; CHD8 (CORUM) [PMID 15960975]; E2F6 (CORUM) [PMID 15960975]; HCFC1 (CORUM) [PMID 15960975]; HSPA4 (CORUM) [PMID 15960975]; INO80C (CORUM) [PMID 15960975]; KANSL1 (CORUM) [PMID 15960975]; KAT8 (CORUM) [PMID 15960975]; KMT2A (CORUM) [PMID 15960975]; LAS1L (CORUM) [PMID 15960975]; MCRS1 (CORUM) [PMID 15960975]; MGAM (CORUM) [PMID 15960975]; PELP1 (CORUM) [PMID 15960975]; PHF20 (CORUM) [PMID 15960975]; PRPF31 (CORUM) [PMID 15960975]; RBBP5 (CORUM) [PMID 15960975]; RNF2 (CORUM) [PMID 15960975]; RUVBL1 (CORUM) [PMID 15960975]; SENP3 (CORUM) [PMID 15960975]; TAF1 (CORUM) [PMID 15960975]; TAF4 (CORUM) [PMID 15960975]; TAF6 (CORUM) [PMID 15960975]; TAF7 (CORUM) [PMID 15960975]; TAF9 (CORUM) [PMID 15960975]; TEX10 (CORUM) [PMID 15960975].
C17orf49 is in a complex with WDR5 (CORUM) [PMID 15960975].